Organism: Arabidopsis thaliana
Source: Gene Ontology annotations
Aspect: biological process
Evidence codes: IGI genetic interaction; IMP mutant phenotype

Genes annotated directly (3):
- AT1G08410 (P-loop containing nucleoside triphosphate hydrolases superfamily protein): acts upstream of or within, IMP PMID:26272902
- AT4G31420 (Zinc finger protein 622): acts upstream of or within, IGI with FZF PMID:29382692
- FZF (Zinc finger protein 622): acts upstream of or within, IGI with AT4G31420 PMID:29382692

GO term: positive regulation of ribosome biogenesis
Any process that increases the rate, frequency or extent of ribosome biogenesis. Ribosome biogenesis is the cellular process that results in the biosynthesis of constituent macromolecules, assembly, and arrangement of constituent parts of ribosome subunits.
Identifier: GO:0090070
Parent terms: is a positive regulation of cellular component biogenesis; is a regulation of ribosome biogenesis
Regulates: positively regulates ribosome biogenesis
